Organism: Homo sapiens
Source: Enrichr library Rummagene signatures
Set type: gene sets mined from supplementary tables of open-access papers
Resource: https://rummagene.com/

Labelled up (17):
TRIB3, PALLD, TUB, INHBB, TIMP3, LDLR, MINK1, MTSS2, MT-CYB, MYO5A, BMPER, PKD2, NR0B1, CRYAB, EPHA2, FN1, NR2F2

Gene set: PMC9538974-JCB 202111137 TableS3.xlsx-AD16 EX527 Up Genes GO BP-Unnamed 47
Study: PMC9538974
